Organism: Homo sapiens
Source: Enrichr library Rare Diseases AutoRIF ARCHS4 Predictions
Set type: genes associated with a disease
Resource: https://amp.pharm.mssm.edu/geneshot/

Genes (200):
TF, MST1, FGL1, GNMT, INHBC, C4A, F7, SLC10A1, LPA, HAO2, AGXT, F2, HGD, NR1I2, APOC2, ABCB4, TAT, EHHADH, PLG, SAA4, G6PC1, ANGPTL3, SLCO1B1, PC, AMBP,
CES1, RP5-966M1.6, PLGLB2, SLC22A1, NR1H4, BHMT, MTARC2, APOH, APOA5, CYP2E1, ACOT12, EPHX1, SERPINC1, CFH, GYS2, PGLYRP2, CYP2C18, ASGR2, LDHD, ITIH4, FGG, C3P1, ORM1, ITIH1, HPN,
SLC28A1, BAAT, ADH4, APOF, GATM, HPD, FTCD, BHMT2, HPX, C4B, UGT2B4, ASGR1, ACSM2B, POR, FMO3, HP, UROC1, F11, SEC16B, ITIH3, ARG1, AGT, CFI, GPT, APOC3,
F12, CFHR3, APOC4-APOC2, HSD17B6, GLYATL1, HABP2, ACOX2, PIPOX, ACY1, A1CF, CPN2, SLC25A47, ADH1A, CYP2A6, UGT2B10, AKR1C4, CPB2, C8A, UGT2B7, FGA, GLYCTK, SELENOP, FCN2, SERPINF2, CYP2B6,
PROC, HRG, ALDH1L1, TMEM176A, ABCC6, APOC1, CFHR1, UGT1A9, C2, CYP2C8, ACSM2A, MLXIPL, SULT2A1, CFHR4, F13B, MAT1A, RBP4, VTN, SDS, ABCB11, GBP7, HAO1, TDO2, RP4-608O15.3, SLC27A2,
HNF4A, CYP2D6, HGFAC, GLYAT, SERPINA1, UGT1A4, DMGDH, OTC, SLC2A2, CYP2C9, GCKR, SERPIND1, SLC22A7, HYAL1, C9, HPR, AADAC, ADH1C, ABCG5, PCK1, F9, FGB, SERPINA10, ORM2, CYP8B1,
PLA2G12B, PCK2, PON1, A1BG, ADH6, C6, AOX1, GJB1, NAT2, C4BPA, ANG, CYP2J2, UGT1A1, DPYS, KHK, PAH, CYP4A11, RGN, CFB, C8B, SHMT1, CYP4F2, ALB, ABCG8, FMO5,
ENTPD5, TMPRSS6, MASP2, MTND4P20, UGT2B15, C5, RBP5, AFM, MBL2, SLC38A3, SERPINA4, AGXT2, CFHR5, CFHR2, C3, PRODH2, CYP4A22, UGT1A3, KNG1, ALDH4A1, ADI1, APCS, MAOB, ACSM5, AMDHD1

Set: Organic acidemia
